# TBX5 (T-box transcription factor 5)

Organism: Homo sapiens
Source: ChEA3 tissue library, urinary
Content: genes co-expressed with the factor in samples of this tissue

Co-expressed genes (300):
RP11-701H24.9, AC009517.2, RTL1, RP11-119H12.5, ASB2, OPALIN, ABCB5, BPIFA3, TTC23, MRGPRF, HAND2, RP11-24M17.5, ZSWIM2, TMC5, DIRC1, RFPL4AP1, OR52J2P, RP11-529A4.12, RBM14-RBM4, SPATS1, CYLC1, IGLVIV-65, RFESD, Z95114.7, REXO1L12P,
AL022578.1, U91328.2, RP11-211G3.2, NMNAT1P5, FGF6, ASB5, CH17-39B16.2, H1-12P, AC004066.2, GXYLT1P2, RP11-49P4.7, RP11-493E3.2, RP11-475E11.9, RP4-808O4.2, RP3-407E4.3, AC104389.2, RPL12P39, RP11-262M14.2, SAXO1, P2RX1, FAM221B, CUL1P1, RPS3AP41, RP11-109L13.5, CTD-2560C21.1,
C19orf48P, RP11-76E16.2, SLC38A6, RP3-468K18.7, AP000857.2, KNCN, GOLGA6B, CASQ2, RP11-66N5.2, AD000671.6, LA16C-306E5.1, RP11-342F17.2, C2CD4B, PMS2P2, AC005559.3, SETP5, PAGE4, CTD-2192J16.24, CTD-2554C21.1, H2BC6, HSPE1P5, ADGRD1, UBAP2, TRAV13-2, UST,
MTND2P16, HES7, RP5-890O15.3, RP11-481H12.1, RP4-575N6.2, RAC1P1, USP12PX, H3C6, SHF, CENPCP1, RP11-540D14.8, PPP1R26P4, RP11-257K9.8, AC078899.3, PMS2P7, DES, FILIP1, MALRD1, RP11-1099M24.8, C19orf67, RP11-236P24.1, MARK2P6, ZNF75A, H2BC7, DBP,
RPS10P14, FBXL22, PABPC1P12, H3-7, AC013461.1, CYP11B2, ZNF324B, SIGLEC6, HSPB6, PRAC2, RP11-584P21.4, TACR2, SMTN, RP11-435I10.5, CTD-2006C1.13, SNHG32, SEPTIN7P9, MTND4LP30, MYH11, TCF3P1, MYOCD, HMCN2, CTD-2553L13.7, SLC22A10, PI16,
RP11-248C1.3, FOXF1, PODN, MYL9, NXPE1, SSPN, CTC1, COQ10BP2, FAM86GP, LMOD1, CSPG4, FSCB, CH17-270A2.2, CADM3, MAGED4, RP11-210K20.6, ARHGEF25, Z83313.1, CIDEC, UBE2Q2P16, LMAN1L, RP11-1084J3.1, CILP, AC104389.1, CASP5,
FGF10, MUSK, ZBED8, AL358852.1, SDR42E2, SGCA, RP11-345J4.3, SYNM, AC009491.2, CDH19, ADAM33, HPGDS, ACTA2, RP5-944M2.4, SCARA5, NEURL1B, DRC11L, NDUFS7, KLF17, FAM90A24, HSPB3, BLTP3A, RAB44, RP11-195F19.5, MYOC,
CXADRP3, CCT6B, EVX1, RPL21, C1QTNF9, RP13-228J13.10, SLC39A12, RASL12, RP11-74M13.6, CTD-2547E10.6, HDX, RBMY2CP, RBMY2DP, TSGA13, KRT8P47, EEF1A1P33, FBXL13, RBMY2AP, RP11-613H2.1, FAM91A3P, LRP2BP, RBMY2NP, H2BC15, RBMY2BP, RTP1,
DEFB131A, UBE2Q2P11, CACNB2, IL21, LRRC77P, SVIL, AP005242.1, SERPINA15P, RP11-231I13.2, RP11-179A10.3, CACNA1C, H4C9, FHL1, RPL23A, RP11-201K10.3, ACTC1, OR5BT1P, RP11-98L5.5, CDX1, GOLGA2P2Y, TTC33, CEACAM20, KRT18P60, ANKFN1, RPE65,
RP1-300I2.3, RP11-726G1.1, RP11-618N24.1, CLDND2, HMGN2P19, VSTM2A, RP11-481L19.3, TRO, OR8B10P, AF001550.9, CPLX3, C17orf78, AC087499.9, ATP8A2P1, SEMG1, VIPR2, PPP1R2P4, SUMO2P17, CAMK2A, PRICKLE2, FAM74A3, CTC-490E21.12, RP11-212P7.1, ASCL5, RIMS1,
OR8B1P, RP11-241I20.4, KCNMB1, TPTE2P5, VIT, DEFA3, BCORP1, RP11-433C9.3, ACTG2, PITX2, ETV2, PELO, UBE2Q2P6, SRD5A2, MORN5, OR8B6P, LILRB5, ENPP7P4, HES5, CTD-2515H24.1, RPL21P120, OR8T1P, SERTM2, ZNF566, AC007322.7,
RP11-175I6.1, RP11-490H24.5, H2AC8, RP11-178C3.8, OR7E101P, KLF4P1, LRRC37A3, ZNF565, DUSP19, CNN1, HOXA10-HOXA9, FSD2, GANC, SYNE3, RP11-628J14.1, TPTEP1, NXPH3, FUT7, CTD-3092A11.1, RP4-809F18.1, ACSM4, KRTAP5-10, RBMY2EP, TMEM132C, PPFIA2
